Organism: Mus musculus
Source: MSigDB 2026.2.Mm, Mammalian Phenotype Ontology

Members (14):
S100a1, Id1, Cttn, S1pr2, Aggf1, Magi1, Dcbld2, Pald1, Cyp2c23, Foxf1, Robo4, Psen2, Cav1, Pecam1

Gene set: MP_ABNORMAL_LUNG_ENDOTHELIAL_CELL_PHYSIOLOGY
any functional anomaly of the squamous cells forming the lining of the pulmonary vasculature
Exact source: MP:0011131
